Organism: Candida dubliniensis CD36
Source: Gene Ontology annotations
Aspect: biological process
Evidence codes: IEA electronic annotation

Genes annotated directly (2):
- PTC6 (type 2C protein phosphatase): acts upstream of or within, IEA
- YPT72 (Rab family GTPase): acts upstream of or within, IEA

GO term: positive regulation of vacuole fusion, non-autophagic
Any process that increases the frequency, rate or extent of the fusion of two vacuole membranes to form a single vacuole.
Identifier: GO:0061191
Parent terms: is a regulation of vacuole fusion, non-autophagic; is a positive regulation of vacuole organization
Regulates: positively regulates vacuole fusion, non-autophagic
